lipid biosynthetic process (GO:0008610)
Drosophila melanogaster, FlyEnrichr library GO Biological Process 2018

Set type: genes annotated to a Gene Ontology biological process

Genes (45):
ND-ACP, SERCA, Acsx4, beg, Torsin, Fitm, Idi, LPCAT, CG6178, Fatp2, dare, Acsx1L, AcCoAS, sit, CG6432, ATPCL, mino, CG8834, Acsf2, Acsf3, CG4563, Mvk, Acsx3, Acsx2, e,
Acsl, CG9993, Pmvk, Agps, Hmgcr, Seipin, hll, Fatp1, CG17999, Fatp3, SREBP, CG4830, Acat1, Acsx1R, qless, CG5568, norpA, CG3961, Gnpat, bgm
